Increased circulating progesterone
Homo sapiens, Human Phenotype Ontology gene annotations

An elevated concentration of progesterone in the blood.

Identifier: HP:0031216
Parent terms: is a Abnormal circulating progesterone level
Child terms with annotated genes: Elevated circulating 17-hydroxyprogesterone concentration (3)

Genes with this phenotype in their diseases (2):
- CYP17A1 (cytochrome P450 family 17 subfamily A member 1): Congenital adrenal hyperplasia due to 17-alpha-hydroxylase deficiency (ORPHA:90793, frequent)
- POR (cytochrome p450 oxidoreductase): Antley-Bixler syndrome with genital anomalies and disordered steroidogenesis (OMIM:201750, 1/3); Congenital adrenal hyperplasia due to cytochrome P450 oxidoreductase deficiency (ORPHA:95699, frequent)

Further genes annotated to more specific terms (2):
CYP11B1, HSD3B2
